negative regulation of endothelial cell differentiation
Sus scrofa, Gene Ontology annotations

Any process that stops, prevents, or reduces the frequency, rate or extent of endothelial cell differentiation.

Identifier: GO:0045602
Synonyms: down regulation of endothelial cell differentiation; down-regulation of endothelial cell differentiation; downregulation of endothelial cell differentiation
Parent terms: is a negative regulation of epithelial cell differentiation; is a regulation of endothelial cell differentiation
Regulates: negatively regulates endothelial cell differentiation
Child terms with annotated genes: negative regulation of blood vessel endothelial cell differentiation (1); negative regulation of endothelial cell development (2)
Aspect: biological process
Evidence codes: IEA electronic annotation

Genes annotated directly (2):
- JAG1 (jagged canonical Notch ligand 1): involved in, IEA
- ZEB1 (zinc finger E-box binding homeobox 1): involved in, IEA

Further genes annotated to more specific terms (3):
- FOXJ2 (forkhead box J2)
- S1PR3 (sphingosine-1-phosphate receptor 3)
- VEGFA (vascular endothelial growth factor A)
